Disease: Heinz body observation
Species: Homo sapiens
Database: DisGeNET, all sources
UMLS: C0553699
Class: Laboratory or Test Result

Score 0.1 to 0.3 (6):
- G6PD (glucose-6-phosphate dehydrogenase)
- GPX1 (glutathione peroxidase 1)
- HBA1 (hemoglobin subunit alpha 1)
- HBA2 (hemoglobin subunit alpha 2)
- HBB (hemoglobin subunit beta)
- CASK (calcium/calmodulin dependent serine protein kinase)
